# ZNL-05-044

Organism: Homo sapiens
Source: Probes & Drugs

Targets (6):
- CCND1 (cyclin D1): biochemical pActivity 6.87; cellular pActivity 6.92
- CCNT1 (cyclin T1): biochemical pActivity 6.72
- CDK11A (cyclin dependent kinase 11A): biochemical pActivity 7.16; cellular pActivity 6.64
- CDK4 (cyclin dependent kinase 4): biochemical pActivity 6.87; cellular pActivity 6.92
- CDK6 (cyclin dependent kinase 6): biochemical pActivity 6.66; cellular pActivity 6.75
- CDK9 (cyclin dependent kinase 9): biochemical pActivity 6.72
